Organism: Candida albicans SC5314
Source: Gene Ontology annotations
Aspect: cellular component
Evidence codes: IEA electronic annotation

Genes annotated directly (1):
- CAALFM_C108140WA (uncharacterized protein): part of, IEA

GO term: tRNA-specific adenosine-34 deaminase complex
A protein complex that possesses tRNA-specific adenosine-34 deaminase activity. In eukaryotes the complex is a heterodimer; the subunits are known as Tad2p and Tad3p in yeasts and Adat2 and Adat3 in human.
Identifier: GO:0052718
Synonyms: tRNA-A34 deaminase complex
Parent terms: is a intracellular protein-containing complex; is a catalytic complex
